Transcription factor: EN1 (engrailed homeobox 1)
Species: Homo sapiens
Database: ChEA3 tissue library, liver
Content: genes co-expressed with the factor in samples of this tissue

Co-expressed genes (300):
PRRX1 RFX8 IL24 OLAH GAS1 FBXO32 CCN4 CHI3L2 PI15 GFPT2 TIMP1 IGFBP5 MROH9 HTRA3 CLMP ITGA5 PPP1R14C APOD CEMIP NBL1 ERMN P4HA3 COL6A2 ITGA10 XYLT1
RP11-540B6.3 HILPDA POSTN DNAH10 LEP TGFBI KLF17 ADPRHL1 GALNT15 MMP3 FMNL3 DCN CFAP96 ADAM12 NRXN2 STAC2 SULF1 WDR86 FTLP15 HAS2 SLAMF8 AOC2 COL6A3 NOTCH3 TTC4P1
SH3PXD2B BCL6B ANGPTL4 HAS1 PPP1R18 MMP2 DDIT4 HSPB2 AFAP1L1 MMP13 SYN2 RHOJ RPSAP52 ACAN RASSF8 HK2 MEDAG RP11-155G14.5 CA12 RHOQ CDH13 AC090283.3 SPOCD1 COL7A1 HSPG2
MYBPH TNC NODAL AC073621.2 HOXC4 GARIN5B INHBA CER1 SPOCK1 KRTAP21-2 HOXC10 OSBPL5 KLF7 NRN1 BCL6 CD93 TNFAIP6 CPM CYP27C1 PPFIA4 EML1 RP11-132M7.2 TRAF3IP2 VEGFA CBLB
GPR173 ARHGEF19 FLT1 HOXD8 STK38L MMP14 SNAI1 RCN3 KDM3A ELK3 ISLR MMP19 ZEB1 MCHR1 ENO2 MINAR1 TWIST1 FHL3 GLDN DCSTAMP EMP1 HOXC6 PMS2CL CSF3 EDC3
NAV1 GGTLC4P DENND3 THBS2 ADAMTS4 LIMS4 LHX6 OLFML2A LDHA LAMB1 SPRED3 GYS1 RP11-756P10.7 RNASE9 CALCRL STC1 YEATS2 TIMP4 DPEP1 PTPN1 ADAMTS7 PRUNE2 NFATC4 POPDC1 ADM
VWF SLC6A8 DIXDC1 PMCH DLG4 TPM4 JCAD KCNK2 RIPK2 GPR50 RALA STON1 APOL2 DNAJC18 IER3 SHOX2 AKT3 PGM2L1 TMEM235 LCN1 PDGFRA PFKFB4 ESYT2 SAMD8 RHOQP2
GIPR RP11-811O14.1 ADAMTS2 DHX40 SPRY4 RECQL PECAM1 UBXN7 TIPE3 STC2 MXRA7 ADARB1 PHC2 PLXND1 UPP1 RPL7P13 POPDC3 CNOT8 SRPX2 RAB13 BGN TVP23C-CDRT4 ADGRL4 DDX50 TBC1D3E
PHF21A SPRY3 YBX3 OSMR GRAP EFL1 RP11-451J24.1 TFPI2 SLC9A5 BMX TMEM165 POFUT4 IL1A FABP3 RABGEF1 SUSD6 RPL35AP31 SYDE1 PKIG RP11-366M4.8 IRX6 RP11-111F5.2 ARAP3 CACNB1 RP11-1134I14.6
HRH1 CHST11 IRX3 ANKRD34A COL6A1 AGGF1P1 ERICH4 CTXN1 ARHGEF33 SFXN3 PURG RP11-644F5.15 RNMT RPS2P5 UCN2 NYAP1 BHLHE41 GNRH1 FN1 STK39 TSHB SLC6A6 CUL4B PHOX2A HK2P1
ABC13-47488600E17.1 LEFTY2 SWAP70 CCNL2P1 RP11-168P6.2 CIB3 MTND2P6 TSEN15P2 RHCG CTC-232P5.4 PPFIBP1 TRAV29DV5 VWFP1 RP11-108B14.4 PSMA6P3 CLEC14A TMEM119 RPL23AP96 PDGFB NETO2 TMEM87A CSNK1E RP11-314N13.10 TAS2R40 POLR3D
HTRA1 GPM6A FAM219A XXBAC-BPG541D20.6 CTD-3107M8.2 LDLRAD3 TTC21A PTPN12 MICOS10-NBL1 PTPRG RP11-144G6.13 PALM TANC2 CAMKK1 ABI3BP PRKD3 RPGR WSCD1 NMB HOXC8 ASB10 CDH11 CAMSAP2 PDLIM4 TLL1
